SNARE complex disassembly
Mus musculus, Gene Ontology annotations

The disaggregation of the SNARE protein complex into its constituent components. The SNARE complex is a protein complex involved in membrane fusion; a stable ternary complex consisting of a four-helix bundle, usually formed from one R-SNARE and three Q-SNAREs with an ionic layer sandwiched between hydrophobic layers.

Identifier: GO:0035494
Parent terms: is a protein-containing complex disassembly; part of vesicle-mediated transport
Aspect: biological process
Evidence codes: IBA biological aspect of ancestor; IEA electronic annotation; IGI genetic interaction; ISO sequence orthology; ISS sequence or structural similarity

Genes annotated directly (4):
- Stx1a (syntaxin 1A (brain)): involved in, ISO; IEA
- Nsf (N-ethylmaleimide sensitive fusion protein): involved in, IEA; ISS (has input synaptobrevin 2-SNAP-25-syntaxin-1a complex)
- Napb (N-ethylmaleimide sensitive fusion protein attachment protein beta): acts upstream of or within, IGI with Napa (occurs in CNS neuron (sensu Vertebrata); occurs in hippocampus) PMID:21040848 | involved in, IBA; IEA
- Napa (N-ethylmaleimide sensitive fusion protein attachment protein alpha): acts upstream of or within, IGI with Napb (occurs in CNS neuron (sensu Vertebrata); occurs in hippocampus) PMID:21040848 | involved in, IBA; IEA
